Organism: Homo sapiens
Source: Enrichr library Rare Diseases AutoRIF ARCHS4 Predictions
Set type: genes associated with a disease
Resource: https://amp.pharm.mssm.edu/geneshot/

Genes (200):
ADAM11, KCNC1, CPLX1, KIF5A, SV2B, GIT1, DLGAP1, SYN2, NRGN, WBP2, PNMA8B, CAMK2A, GNAO1, MADD, RALGDS, FAM168A, TOM1L2, ATP6V0A1, TOLLIP, DNM1, PSD, MEF2D, KIAA0513, ARHGEF2, ABR,
KIAA0930, HPCA, PRKCE, AK5, RAB6B, CLIP2, CAMTA2, TNK2, CAMKK2, SLC1A2, SNCB, RUNDC3A, PAQR6, NCS1, ARPP21, DCTN1, PPP1R9B, PACSIN1, TMOD2, CABP1, TUBB4A, ATP6V0C, PPP3R1, MINK1, PPP2R2C,
SIRPA, KCNJ9, ARL8A, MCF2L, SCAMP5, MYO9B, MAP7D1, ARHGEF11, LGI3, SPRYD3, PDZD4, CLSTN3, UNC13A, MGRN1, NRXN2, CAMKK1, RPH3A, CHD5, SLC22A17, FAM163B, PRKAR1B, KCNT1, CALM3, GABBR1, CIC,
RAP1GAP, KCNC3, KLC2, CAMK2B, TPCN1, DIRAS1, DGKZ, USF2, FAM131B, YWHAG, SEPTIN5, SCN1B, PI4KA, TEF, MAPK8IP2, SPTBN4, CARNS1, PHYHIP, PIP5K1C, CHMP4B, VAMP2, HECTD4, HIVEP2, BRSK1, HPCAL4,
ATP2B3, DYNLL2, MAP1A, SLC25A23, FBXO41, NPTXR, RAB3A, SLC12A5, DOCK3, APLP1, CRTC1, NDRG4, MAP3K10, PLEKHM2, B3GAT1, MAPK8IP1, ASPNAT, RIMS3, CEND1, MAPRE3, YWHAH, ZMIZ2, SLC6A17, AGAP3, TPPP,
VSNL1, KIF3C, EPB41L1, DMTN, SYNGR1, KCNJ4, IDS, AGPAT3, EPB41L3, SNPH, RP5-1187M17.10, KCNQ2, FAIM2, SLC6A7, CPLX2, NAPB, ATP2B2, DNAJB2, SLC17A7, GDI1, SBF1, KCNA2, CADM3, ABCA2, STXBP1,
CA11, IQSEC1, STX1B, BSN, SNAP91, DAGLA, NGEF, PDE4A, ATN1, SYT1, DLG4, KIF1A, UNC5A, SNAP25, OLFM1, KCNAB2, MBP, NCDN, DNAJC6, GRINA, GAS7, DNAJC5, ACAP3, KCNH3, HCN2,
SPTAN1, PKD1, NDRG2, CHRM1, GABRD, CALM1, SLC8A2, WNK1, SYP, ADGRB2, LYNX1, SYN1, THRA, TMEM151B, MAPK8IP3, ATXN7L3, GRIN1, MYO18A, AGAP2, FBXL16, MTURN, ATP1A3, CHN1, CTSZ, LMTK3

Gene set: Neuronal intranuclear inclusion disease
